# response to UV-B

Organism: Homo sapiens
Source: Harmonizome dataset GO Biological Process Annotations 2025
Set type: biological process
Association: gene-biological process associations from curated gene annotations
Measurement: association by literature curation

Any process that results in a change in state or activity of a cell or an organism (in terms of movement, secretion, enzyme production, gene expression, etc.) as a result of a UV-B radiation stimulus. UV-B radiation (UV-B light) spans the wavelengths 290 to 320 nm. (Gene Ontology, GO_0010224)

Genes (17):
- CDPF1 (cysteine rich DPF motif domain containing 1)
- CNRIP1 (cannabinoid receptor interacting protein 1)
- HYAL2 (hyaluronidase 2)
- HYAL3 (hyaluronidase 3)
- IL12A (interleukin 12A)
- IL12B (interleukin 12B)
- IVL (involucrin)
- MAP3K20 (mitogen-activated protein kinase kinase kinase 20)
- MAPK11 (mitogen-activated protein kinase 11)
- MAPK14 (mitogen-activated protein kinase 14)
- MFAP4 (microfibril associated protein 4)
- MMP12 (matrix metallopeptidase 12)
- MSH2 (mutS homolog 2)
- NLRP1 (NLR family pyrin domain containing 1)
- RELA (RELA proto-oncogene, NF-kB subunit)
- SPAM1 (sperm adhesion molecule 1)
- STK11 (serine/threonine kinase 11)

Link: http://amigo.geneontology.org/amigo/term/GO:0010224
